MP:0001243 abnormal dermal layer morphology
Mus musculus, Enrichr library MGI Mammalian Phenotype 2017

Set type: genes associated with a phenotype

Genes (33):
Acp2, Asl, Col1a1, Col1a2, Col5a1, Col7a1, Cst6, Emilin1, Fbn1, Gorab, Hr, Jak1, Krt4, Lum, Lyst, Mia3, P3h1, Plec, Pnn, Ptch2, Ptges3, Rabgef1, Raf1, Rhbdf2, Ripk1,
Runx2, Ryr1, Scd1, Sharpin, Shh, Thbs1, Twist2, Uros
